cardiac muscle cell myoblast differentiation
Xenopus laevis, Gene Ontology annotations

The process in which a relatively unspecialized cell acquires specialized features of a cardiac myoblast. A cardiac myoblast is a precursor cell that has been committed to a cardiac muscle cell fate but retains the ability to divide and proliferate throughout life.

Identifier: GO:0060379
Synonyms: myocardial precursor cell differentiation
Parent terms: is a cardioblast differentiation; is a myoblast differentiation
Aspect: biological process
Evidence codes: IEA electronic annotation

Genes annotated directly (2):
- srf.S (serum response factor S homeolog): acts upstream of or within, IEA
- srf.L (serum response factor L homeolog): acts upstream of or within, IEA
